# peripheral blood mononuclear cell

Organism: Homo sapiens
Source: Harmonizome dataset TISSUES Text-mining Tissue Protein Expression Evidence Scores
Set type: tissue
Association: protein-tissue associations from automated text-mining of biomedical literature
Measurement: association by text-mining

A mixture of monocytes and lymphocytes; blood leucocytes from which granulocytes have been separated and removed. (BRENDA Tissue and Enzyme Source Ontology, BTO_0001025)

Genes (1459):
CD4, IL2, TNF, IFNA1, NCAM1, HLA-A, IL4, IL1B, CCR5, CD19, IL10, IL2RA, CD69, FOXP3, CSF2, CD79A, B3GAT1, IL6, HLA-C, CD80, CD86, ICAM1, CD40, PRF1, HLA-B,
TLR4, CD5, CD40LG, TLR2, CCL3, IL1A, CTLA4, NELFCD, CD38, TGFB1, ERVW-1, GZMB, TLR7, ANXA5, CD34, CXCL10, LTA, TLR9, CD83, FASLG, CD27, IL5, TFRC, IL7R, TBX21,
ITGAL, TRAC, HLA-DRB1, IL18, ITGAM, B2M, IFNB1, CXCR3, GNG8, CXCL8, IFNG, CRP, CCL2, PMEL, CCR7, TLR8, IL17A, KLRK1, CD276, GATA3, CCR3, KLRD1, TLR3, IL1RN, MX1,
DPYD, CD58, APOBEC3G, IFNA2, IL15, GSTM1, GSTT4, GSTT1, OAT, TNFSF10, HSPD1, IGHV3-30, NR3C1, IL13, STAT1, TP53, TNFRSF1B, MLANA, CXCL9, ACP3, ALB, IDO1, HSPA4, LAMP1, KLRC1,
CASP3, CCR2, ADA, CD7, TNFRSF1A, CCL4, CXCL12, KRAS, CD2, CCL5, CD44, TNFRSF18, IL7, SELL, CD8B, ABCB1, SART3, ACOT1, HLA-G, MBP, CARD17P, CD33, ACTG1, CD247, ITGA4,
CCR1, XRCC1, VCAM1, TNFSF13B, RORC, CCL13, LCK, FCER2, SOS1, CCL17, TLR1, STAT3, CXCR4, ACTB, MRAP, PTPRC, STAT4, NCR1, HLA-E, MAGEA3, ERBB2, GZMA, MIR146A, F3, CCL22,
HSP90AA1, MMP9, IL12RB1, TLR5, IL3, GNLY, PROM1, HPRT1, CCR6, CASP8, KLRB1, TYR, RAF1, IFNAR2, BAX, IFNL3, TF, GAPDH, MIF, TNFSF9, PARP1, CD46, SRSF1, CD6, SELE,
ERCC2, HBE1, IL18BP, INS, FCGR1A, NOD2, IL21, BCL2L1, NFKBIA, H2AX, TNFRSF11B, IRF7, IL23A, TG, TNFSF11, SOD2, XRCC3, CD28, CD22, FN1, TAT, CD1D, JUN, SOCS3, MUC1,
BCL2, GSTP1, CCL8, IGHV3-9, PNP, MYD88, IL22, HRAS, IGHV4-39, AKT1, PHB2, TSPO, CD36, BIRC5, TCHH, CD81, GSTA1, SCARB1, CD68, HLA-DRB4, SCARB2, POMC, GSTA3, KIR2DL1, GSTA4,
GSTA2, FUT4, CCL20, DPP4, GPR15, IRAK1, VIT, PDE4A, CD1C, CD52, ISG15, SART1, EPCAM, VIL1, NFAT5, DCK, KLRC2, IFNA17, MICA, IL12B, RNASEL, BST2, NT5E, IFNA21, IFNL1,
CD55, IL16, HDAC9, IRF5, CAT, MTOR, ISG20, TPT1, PRTN3, CASP9, TLR10, TNFRSF10B, KDR, PTGS2, ICAM3, SAG, UBAC2, SRY, MIR223, CD163, CTSK, JAK2, FTH1, CARTPT, AFP,
FCGR3A, STAT2, IRF1, XIAP, CX3CR1, SLC5A8, DNAJA1, CDA, HLA-DQB3, LEP, CYP1A1, SERPINH1, HLA-DQA1, JAK3, CCL4L2, XPC, CCL4L1, OGG1, IFNL2, CD209, IFNGR1, CYP2E1, CXCL11, FTL, TNFSF4,
OAS1, HMGB1, TMEM11, NPB, ALPP, MRC1, TRIM5, HMOX1, ALPG, LGALS9, NLRP3, ALPL, FADD, CXCR1, IL1R2, CD14, GAD2, TERT, IL32, VEGFA, HBA2, PDLIM7, PPBP, CCL7, CCNT1,
KIR3DL1, WT1, TGFB2, TLR6, GPX1, HBA1, TRIM22, IL2RG, KLHL27, IGF1, MOG, IGLV7-43, RPAP3, C5AR1, CLEC4C, KNTC1, FOS, IRF3, CXCR5, CSN1S1, DNMT1, IFNA5, CCL18, F8, TXN,
IL18RAP, PRKDC, CCL3L1, IFNLR1, TPO, TYMS, DNTT, PPIA, ITGAE, HSPA1A, IFNAR1, CCND1, IL10RB, FCGR2A, IRAK4, IFIH1, USP48, OSTC, TK1, PDCL, CD24, CD70, KLK3, BRCA1, STAT6,
CDK9, CD72, TIMP1, IL2RB, BCKDHA, H3-7, MAP3K20, NBPF10, CXCL5, GUSB, TYK2, CD1B, H3-3B, H3-3A, HLA-DRB5, NDUFA5, TIPE2, CD48, CD226, TRAF6, GPX4, KLRF1, ADRB2, KRT19, DNMT3B,
CCR4, WDR11, IMPDH1, NFATC1, FLT3, TRBV19, ICAM2, TSHR, BTK, DGCR6, ATP2C1, GPX5, THY1, CD59, MNT, LY96, FGL2, LRRC23, CR1, FOLH1, RNF125, DRD3, ATM, EGFR, TBC1D8,
TFDP3, IL10RA, PDC, IL9, RNASEH2A, ITGA2, BIRC3, SEBOX, NAMPT, F2, MDC1, IL24, OAS2, ITGB2, IL31, CXCR2, TOP1, IL1R1, MICB, FCGR1CP, IL17RB, VDR, CALCR, XRCC6, AHSA2P,
GLB1, ATAD2, SPG7, CREB1, CCR8, SEPTIN4, TXK, MAPK8, PTGDR2, HBZ, CAMP, PTPN3, PPARG, LYZ, ADAM22, ERCC5, IFNA4, TREM1, PTH, CD9, EPHX1, CNTN2, SIRT1, ERCC1, TRGJ2,
PDGFB, CEACAM21, EFHB, DRD5, RAG2, IGHV5-51, SLAMF1, MMP1, GYPC, CDR1, HSPA9, CYP4V2, APOBEC3H, LOXL1, S100A12, MS4A2, SELP, RIGI, IGH, ERV3-1, HLA-DPB1, JAK1, IFI27, NRAS, ABCC3,
CD3D, FKBP5, FAM199X, SOCS1, CCL21, MAPK14, FLNC, ARG1, SRC, MMP8, IL31RA, LTF, HSPA1L, ADORA3, PTER, S100A9, P2RX7, MDM2, C3, ACP2, MTHFR, TNFSF8, PIGT, DECR1, CXCR6,
REL, CD3G, LAG3, CD74, CDKN2A, DHODH, CENPV, PDCD1, MPO, PLVAP, CD200, PRL, MGMT, SYK, FLT1, PTPN11, ADAM17, GZMH, CILK1, ABCA1, MEFV, AGO2, H2BC14, LPO, SNRNP70,
CD244, RER1, IGSF6, ALOX5, TADA1, FAS, CCND2, MADCAM1, FOLR2, TRBV30, SPP1, LAIR2, RP9, HSP90AB1, FCN1, TPBG, TRAF3, CSF3, KIR2DL3, LEPR, PTPN22, GSTM2, MX2, HRK, ITGAX,
TRADD, CDK4, LCA10, DUT, TGM4, PIGA, TRGJ1, CCND3, PPIG, RHD, SERPINA1, KIR3DL2, CX3CL1, NOD1, WDFY4, OR2B11, C1orf141, ZER1, CD160, LILRB1, CMKLR2, GCH1, APOE, USF2, MAPK1,
HSPA8, CCL19, FPR1, RELA, IFIT1, MIR21, CISH, GPC3, CABIN1, MCAM, VPS29, KIR2DS4, RNASE3, S100A8, HPGDS, XCL1, BGLAP, CHI3L1, IFI6, IFIT3, STAT5A, CDKN2A-AS1, PPIB, CLEC10A, FCMR,
CALM1, FPR2, AGER, LSM2, NUCLEOLIN, CADM1, CXCL1, USP18, NUP42, CD63, CYP1B1, LGALS3BP, RETN, AICDA, CDKN1A, TSPY3, TSPY10, BCR, NUDCD1, PER2, GAGE10, SMG9, TNFAIP6, GGT1, NUP153,
IFNA13, CNTN5, PLG, TNFRSF8, MSH2, ATL2, HLA-DQB1, NUF2, NOS2, ZBED1, CD1E, SDHD, HDAC2, KIR2DL2, SPN, TNFSF15, PCNA, ZSWIM1, HAPLN1, GADD45A, SIRPA, WDR3, CALM3, WDR76, CALM2,
SAMHD1, EPOR, AFF2, DCT, HDLBP, TRIM37, TAPBPL, CCL27, OGFOD1, LILRB4, NUDT1, CSF1R, VPS9D1, PTPRD, IGFL2, FYN, TYROBP, PTPN12, BRCA2, CD8A, ZNF493, MT1F, IGKV3-20, RRM1, SLC39A2,
DDX59, MIRLET7D, MMP2, LBP, HARS1, MGAM, ANXA3, MLH1, DRD4, RBP7, FXN, FOXP2, TNFRSF13C, CALCA, THPO, SRGN, VWF, C1R, TNFAIP3, TP53I3, DPP9, CD180, TAC1, CACNA2D4, MIR191,
MT1B, MYO1G, PF4, IL27, ANXA1, NOG, LY6E, HLA-DQA2, REXO1L1P, RAB2A, BIVM, CDR2, BDNF, SLC28A3, S100B, APAF1, FCER1A, MRE11, COL4A5, LMNA, PTGER4, CARS1, OASL, ITGB3, RAD51,
MKI67, IRAK3, FCGR2B, SERPINA2, OR4M1, ICOSLG, GEM, PI3, CD37, KLHL42, NT5C, GBP1, IL6R, SP100, LDLR, MAGEA1, IFI44L, TRMT61A, ITGA5, RASSF1, MFRP, MAP6D1, LIAS, CXCL16, ADIPOR1,
RBM33, ALDH2, MBTPS1, SLPI, ABHD3, PDE4B, JADE2, NLRP1, ZNRD2, HP, TMEM132D, CXCL2, XCR1, UBXN11, MT1A, TPMT, TUBAL3, BIRC2, POT1, DDN, RPS8, VIP, SERPINB2, RNF19B, SAA1,
HPR, F2R, ADIPOR2, TYMP, APOBEC3F, ESR1, UBQLNL, ACKR1, FGR, ADORA2B, CD79B, SLC25A30, CDH5, NOS3, EVPL, DUSP7, SELENOO, MRPL23, FUT2, TMBIM1, PER3, MRPS11, ZNF764, CD200R1, FMR1,
CYP27B1, SLAMF7, TAP2, CUEDC1, TENT4A, MT4, CFB, SMARCA2, STAG3L3, STAG3L2, STAG3L1, C6orf120, TMC6, LRRK2, KIF20A, SHMT1, IL13RA2, CTSA, HSP90B1, TENT5C, CDK1, CAPSL, SLC29A1, SLAMF6, SELPLG,
APBB3, EIF2AK3, CHRFAM7A, NSD2, COX15, MMP3, HEATR1, PDE7B, SEMA4D, ATAD2B, SH2D1B, HDAC11, AIFM1, EPO, NAIP, CD300LD, NT5C2, MAGEA6, MT1X, WAS, TNFRSF9, MT1G, TMT1A, FHIT, HSPE1,
AKAP4, ITGA2B, TICAM2, CLEC7A, PIDD1, MBD4, TRBV23-1, RGS1, MAP4K3, DSG3, IPO11, TNFSF12, CLEC11A, USP37, IFI44, TMPRSS13, PRRC2C, NPM1, PITPNM1, IRF2, SH2D1A, MT1H, CHL1, NPS, SP3,
LRRC32, CRH, SIGLEC10, LGALS1, MIR27B, TTC7B, TRAF2, FOLR1, TMPO, MET, SNRPD1, LSM1, RHCE, DPP7, KLHDC3, MMD, ZNF592, DHFR, HDAC3, TRAM1L1, PLA2G1B, RGCC, AKR1B1, SERPINA6, LONP1,
ARPP21, TNIP1, ATP6V0A2, NR4A2, KRT40, METTL16, RB1, IL4R, PCLAF, APRT, HSPA1B, IDS, P2RX5, MT1E, PASD1, ABCC1, RASSF3, RENBP, COG2, PRAME, IMPDH2, ABCE1, OARD1, IGHE, ADAM29,
MT3, AHR, CTSS, CYRIB, FCRL2, ACE, CPZ, H2AC20, MAPK3, IL13RA1, H2AC18, H2AC19, IL33, LAIR1, SH3BGRL2, RAG1, OLR1, TERF1, CARD8, MVK, ERCC4, FGF2, PDE4C, CXCL13, SST,
EIF1, ELANE, GP5, SKP1, APOB, MAG, JUND, INO80B, BPI, MAZ, ADK, RIPK1, IFI35, S1PR1, DPP8, GHR, PLCG1, CERCAM, ACHE, FKBP4, CPN1, GZMK, THBS1, ABL1, FOXG1,
HSPG2, STT3A, NBPF9, MIR17, NBPF15, BTLA, AR, ATP10A, HRH4, STAT5B, NCR3, KHDRBS1, PTK2B, DNAJB1, ZHX2, SHE, CRIP1, RGMA, NSG2, CASP4, DNMT3A, NOB1, LARGE1, PDCL2, DCAF12,
P2RY13, ABCG2, THAP12, HSPA14, IL22RA1, OR11H1, ARHGDIB, SARS1, BANF1, FBXO17, COMMD3, MYB, PSIP1, SCGB2A2, JUNB, MAPKBP1, MRPL37, LCP2, INMT, ZHX1, CR2, CAMKV, IRAG2, PLP1, EIF3M,
NFKBIB, RBP3, DGKA, HIGD1A, LAT, RBFOX2, MMP17, SLCO3A1, LSP1, NPTN, MYC, APOBEC3D, VAV1, PRR7, PTPRCAP, MMP11, SRSF7, CIB1, PTPN13, SPTLC2, COG5, HSPB3, ITK, CKAP2, CDK6,
SATB1, FAF1, IL9R, TAL1, SRPRA, HRG, CBL, STIL, NDUFA13, GRB2, BCL3, SEMA7A, BCL11B, NIFK, TRBV5-4, DHX32, SCD5, ODC1, MED10, VPS50, LYN, ETS1, SKAP1, YY1, PTPA,
KCNG1, TNFRSF21, ZNF77, TRAV38-2DV8, KIF1C, APOBEC3C, RASGRP1, HEXIM1, CD53, FYB1, SHKBP1, PLEKHA3, TRGC2, METTL9, OR10A4, PPP6C, BCAR1, ITFG1, PPP5C, PPP3CC, PRNT, MAP4K5, HS1BP3, GAB2, PPP2CB,
GOLIM4, RNLS, PPEF1, CIITA, PPP1CB, MT2A, SF1, MRPS31, IL26, GFI1, CD47, TMBIM6, PRDM2, RMND5A, TARS1, CCR9, POU2F1, LRCH1, CEP57, TXNIP, FBXO10, USP21, APOBEC3B, KLRA1P, SLK,
MOV10, INPP5D, ADAR, POLR1D, STMN1, ITGAD, FUT7, ITGA6, GTPBP1, MB, POU2F2, PPP1R14B, SERP2, HTRA2, ZCCHC7, ADAM15, PLD3, POLDIP3, NFKB2, ANPEP, ENGASE, CSF1, MTDH, GTPBP2, AFF4,
LGALS3, SIVA1, PIK3CD, LINS1, BCL2L11, RPL23, PPP1CA, ANO7, ZNF16, TGM2, CDC37, ANAPC5, CSF2RA, SH2B3, C8G, POU2AF1, SERPINB6, IFNGR2, GLIS2, COX6A1, LRBA, PPP2CA, NLRP12, MNX1, SLA,
CDK2, PTHLH, PIK3CB, PSMB11, IL21R, DYNC1I2, REV3L, ESYT1, MTMR1, IMMT, CASP2, PGK1, PLSCR1, ARL14, TSC22D3, ARL6IP1, SLA2, MPLKIP, MSN, ST14, RALY, DNAH8, CHPF, NCK1, COL17A1,
ZNF7, TRAT1, CANX, MAL, CD82, PPCDC, MMP12, BPIFC, MYCT1, H4C3, H4C2, H4C1, H4C6, H4C5, H4C4, H4C12, H4C11, H4C9, H4C8, H4C15, H4C14, RBM15, H4C13, H4C16, LILRP1,
ME2, IGKC, HNRNPLL, PSMG1, PPP3CB, HCFC1, CYLD, FMNL3, NGFR, HCK, ME1, CLNK, PPP1CC, ARHGAP44, HECW1, RELB, CASP10, UMOD, TLCD3A, IKBKB, IL3RA, RPGRIP1, PPP3CA, IL5RA, ME3,
CRYBB1, ANXA11, THEMIS, PDE7A, VIPR2, TSKU, CAMK2B, FKBP1C, GFI1B, RANGRF, TSG101, LMO1, KLK15, NPC1, SERPINA7, PLA2G10, TPSG1, APCS, PIGN, PANX1, DEAF1, DFFA, PTAFR, FOXO3, FAP,
ACTA1, IARS1, HOXC4, C1QBP, NFIL3, TRIM47, SUSD6, TNP1, CXXC5, CRTC1, SLCO1A2, KRTAP9-3, TIMD4, CPD, MMP10, DUSP5, PLA2G2A, PIR, MAFG, CFH, TFAM, CNOT6L, LHCGR, EMP2, CFAP90,
LRR1, LY6K, RASL11B, MAGIX, HSPB7, ADAM8, TET1, FTHL17, NUDT10, MUTYH, DDX4, PIK3CA, DMD, BHLHE40, AKAP3, SCN1A, KLHL2, NUP54, CT83, CFI, ZFY, MTO1, ADSS2, PMS1, BRD4,
DDB2, CT45A1, PTPN2, GRAP2, EIF2AK4, RIPK2, A3GALT2, MMP16, LAPTM4B, SDC2, CTSO, PCSK9, FGF6, PDHX, ALYREF, ACTG2, P4HTM, TNKS2, PDGFRB, SCGB1D1, STX10, LIM2, TNFRSF10A, MOGS, SPEG,
AMD1, PRM2, MYBL2, LMAN1, MS4A6A, PRP4K, KIF11, EFTUD2, C12orf57, ETV6, TLK1, RPS6, SNRPE, CACNA1H, IGHV3-11, NDUFB9, NEXN, MAPK11, STK4, DYNLT1, ADH4, PDS5B, XRCC4, HVCN1, CYP7B1,
IRX2, POLR3A, RFXANK, CKMT1B, ESD, TP53BP1, SLC25A13, GABRG2, ECI1, TUSC2, CKMT2, PRKD3, SURF6, CACNA1B, PLK4, TKFC, RET, PXN, DROSHA, IGLC3, CKLF, HAS1, MVP, ADCY1, CHRNA5,
DAXX, AVIL, NBN, PRDM1, HSD11B2, GABARAP, CHRNA10, GSK3B, XRCC5, TCN2, ADAP2, ROBO1, TTR, KLRG1, TTK, FGFBP2, DLGAP4, SLITRK1, E2F1, ADH1B, MARK3, DGCR8, GPI, PCSK6, NME4,
NME3, ADRA1D, XRCC2, ORC3, NF2, WARS1, PRSS3, FCGBP, LYL1
